Set: TG(20:3(5Z,8Z,11Z)/22:1(13Z)/18:4(6Z,9Z,12Z,15Z))
Species: Homo sapiens
Database: Harmonizome dataset HMDB Metabolites of Enzymes
Link: http://www.hmdb.ca/metabolites/HMDB51115
Set type: metabolite
Association: protein-metabolite associations by manual literature curation
Measurement: association by literature curation

Genes (34):
CPT2 LIPA DGAT1 APOB APOA5 PNPLA4 PNLIPRP2 CPT1B LPL PNLIP APOE SLC27A1 LIPC CETP MTTP PLB1 PNPLA3 MOGAT1 LIPG APOC3 CEL CPT1A MOGAT2 PNLIPRP1 MOGAT3
MGLL LIPF CES1 APOA1 APOA4 DGAT2 P4HB LIPE CD36
